Organism: Canis lupus familiaris
Source: Gene Ontology annotations
Aspect: biological process
Further genes annotated only to more specific terms: 359
Evidence codes: IBA biological aspect of ancestor; IEA electronic annotation

Genes annotated directly (3):
- SLC2A10 (solute carrier family 2 member 10): involved in, IBA; IEA
- HEY2 (hes related family bHLH transcription factor with YRPW motif 2): involved in, IBA; IEA
- SLC2A12 (solute carrier family 2 member 12): involved in, IBA; IEA

Genes annotated directly: involved in, IEA (7):
CRB2 SLIT2 LAMA1 HEY1 NOTCH3 HSPG2 HEYL

GO term: circulatory system development
The process whose specific outcome is the progression of the circulatory system over time, from its formation to the mature structure. The circulatory system is the organ system that passes nutrients (such as amino acids and electrolytes), gases, hormones, blood cells, etc. to and from cells in the body to help fight diseases and help stabilize body temperature and pH to maintain homeostasis.
Identifier: GO:0072359
Parent terms: is a system development; is a animal gross anatomical part developmental process
Child terms with annotated genes: vasculature development (201); heart development (218)
